PD089879
Homo sapiens, Probes & Drugs

Targets (4):
- DRD1 (dopamine receptor D1): biochemical pActivity 6.8
- DRD2 (dopamine receptor D2): cellular pActivity 6.24
- DRD3 (dopamine receptor D3): cellular pActivity 6.2
- DRD4 (dopamine receptor D4): cellular pActivity 7.8
